GO term: t-UTP complex
Species: Canis lupus familiaris
Database: Gene Ontology annotations
Description: A protein complex that forms a subcomplex of the 90S preribosome and is required for the subsequent assembly of the rest of the preribosome. In S. cerevisiae, it is composed of Utp5p, Utp4p, Nan1p, Utp8p, Utp9p, Utp10 and Utp15p.
Identifier: GO:0034455
Synonyms: Nan1p-containing subcomplex of 90S preribosome
Parent terms: is a nuclear protein-containing complex; part of nucleolus
Aspect: cellular component
Evidence codes: IBA biological aspect of ancestor; IEA electronic annotation

Genes annotated directly (3):
- HEATR1 (HEAT repeat containing 1): part of, IEA
- NOL11 (nucleolar protein 11): part of, IEA
- UTP4 (UTP4 small subunit processome component): part of, IBA; IEA
